Stroke
Homo sapiens, miEAA, MNDR precursor

microRNAs (551):
hsa-mir-452, hsa-mir-9-2, hsa-mir-208b, hsa-mir-34c, hsa-mir-215, hsa-mir-136, hsa-mir-511, hsa-mir-515-1, hsa-mir-27a, hsa-mir-34b, hsa-mir-517c, hsa-mir-1258, hsa-mir-302b, hsa-mir-342, hsa-mir-146a, hsa-mir-31, hsa-mir-30c-2, hsa-mir-938, hsa-mir-3163, hsa-mir-409, hsa-mir-200c, hsa-mir-493, hsa-mir-486-1, hsa-mir-381, hsa-mir-302a,
hsa-mir-3179-3, hsa-mir-148b, hsa-mir-298, hsa-mir-371a, hsa-mir-624, hsa-mir-608, hsa-mir-329-1, hsa-mir-328, hsa-mir-7-2, hsa-mir-1293, hsa-mir-521-1, hsa-mir-1302-7, hsa-mir-509-2, hsa-mir-153-1, hsa-mir-1275, hsa-mir-655, hsa-mir-1323, hsa-mir-101-2, hsa-mir-365b, hsa-mir-516b-1, hsa-mir-1245b, hsa-mir-1245a, hsa-mir-15b, hsa-mir-29c, hsa-mir-1302-4,
hsa-mir-1231, hsa-mir-149, hsa-mir-198, hsa-mir-376a-2, hsa-mir-1297, hsa-mir-550b-2, hsa-mir-527, hsa-mir-610, hsa-mir-378e, hsa-mir-3186, hsa-mir-596, hsa-mir-518f, hsa-mir-514a-1, hsa-mir-1296, hsa-mir-518a-1, hsa-mir-516a-2, hsa-mir-20b, hsa-mir-548d-2, hsa-mir-30e, hsa-mir-296, hsa-mir-211, hsa-mir-411, hsa-mir-1183, hsa-mir-2355, hsa-mir-494,
hsa-mir-577, hsa-mir-372, hsa-mir-125b-2, hsa-mir-1184-1, hsa-mir-135a-2, hsa-mir-16-1, hsa-mir-638, hsa-mir-200a, hsa-mir-1469, hsa-mir-138-2, hsa-mir-567, hsa-mir-1246, hsa-mir-490, hsa-mir-206, hsa-mir-24-2, hsa-mir-487b, hsa-mir-582, hsa-mir-103a-2, hsa-mir-520d, hsa-mir-506, hsa-mir-520c, hsa-mir-1202, hsa-mir-1909, hsa-mir-203a, hsa-mir-193a,
hsa-mir-297, hsa-mir-378c, hsa-mir-550a-2, hsa-mir-605, hsa-mir-190a, hsa-mir-519d, hsa-mir-1322, hsa-mir-195, hsa-mir-140, hsa-mir-325, hsa-mir-182, hsa-mir-744, hsa-mir-3179-2, hsa-mir-181b-1, hsa-mir-1236, hsa-mir-429, hsa-mir-519e, hsa-mir-516a-1, hsa-mir-1247, hsa-mir-154, hsa-mir-24-1, hsa-mir-505, hsa-mir-663b, hsa-mir-589, hsa-mir-378i,
hsa-mir-873, hsa-mir-593, hsa-mir-652, hsa-mir-20a, hsa-mir-3130-1, hsa-mir-23b, hsa-mir-224, hsa-mir-375, hsa-mir-518b, hsa-mir-488, hsa-mir-19b-1, hsa-mir-383, hsa-mir-133a-2, hsa-mir-517a, hsa-mir-216a, hsa-mir-369, hsa-mir-124-3, hsa-mir-658, hsa-mir-431, hsa-mir-489, hsa-mir-758, hsa-mir-105-2, hsa-mir-449b, hsa-mir-675, hsa-mir-331,
hsa-mir-663a, hsa-mir-575, hsa-mir-302d, hsa-mir-147b, hsa-mir-502, hsa-mir-522, hsa-mir-16-2, hsa-mir-1233-2, hsa-mir-146b, hsa-mir-103b-2, hsa-mir-147a, hsa-mir-21, hsa-mir-376a-1, hsa-mir-3196, hsa-let-7g, hsa-mir-708, hsa-mir-199a-2, hsa-mir-526a-2, hsa-mir-320b-1, hsa-mir-361, hsa-mir-329-2, hsa-mir-487a, hsa-mir-526b, hsa-mir-523, hsa-mir-384,
hsa-mir-636, hsa-mir-218-1, hsa-mir-611, hsa-mir-421, hsa-mir-137, hsa-mir-424, hsa-mir-513b, hsa-mir-92a-1, hsa-mir-484, hsa-mir-1180, hsa-let-7b, hsa-mir-29b-2, hsa-mir-148a, hsa-mir-373, hsa-mir-659, hsa-mir-29a, hsa-mir-520e, hsa-mir-885, hsa-mir-628, hsa-mir-29b-1, hsa-mir-668, hsa-mir-23a, hsa-let-7f-1, hsa-mir-519a-1, hsa-mir-612,
hsa-mir-139, hsa-mir-95, hsa-mir-548d-1, hsa-mir-662, hsa-mir-524, hsa-mir-214, hsa-mir-124-2, hsa-mir-1302-2, hsa-mir-320d-2, hsa-mir-622, hsa-mir-181c, hsa-mir-590, hsa-mir-451a, hsa-mir-101-1, hsa-mir-941-1, hsa-mir-1-1, hsa-mir-432, hsa-mir-509-3, hsa-mir-376b, hsa-mir-190b, hsa-mir-500b, hsa-mir-1229, hsa-mir-196a-2, hsa-mir-142, hsa-mir-570,
hsa-mir-302e, hsa-mir-635, hsa-mir-22, hsa-mir-512-2, hsa-mir-647, hsa-mir-433, hsa-mir-519b, hsa-mir-498, hsa-mir-641, hsa-mir-1302-5, hsa-mir-33b, hsa-mir-450a-1, hsa-mir-337, hsa-mir-1227, hsa-mir-194-2, hsa-mir-1286, hsa-mir-378f, hsa-mir-450a-2, hsa-mir-552, hsa-mir-192, hsa-mir-544b, hsa-mir-455, hsa-mir-654, hsa-mir-499a, hsa-mir-130b,
hsa-mir-425, hsa-mir-508, hsa-mir-210, hsa-mir-18b, hsa-mir-521-2, hsa-mir-492, hsa-mir-507, hsa-mir-191, hsa-mir-4257, hsa-mir-602, hsa-mir-30b, hsa-mir-133a-1, hsa-mir-642b, hsa-mir-629, hsa-mir-518a-2, hsa-mir-181d, hsa-mir-1181, hsa-mir-642a, hsa-mir-760, hsa-mir-221, hsa-mir-595, hsa-mir-765, hsa-mir-135a-1, hsa-mir-637, hsa-mir-197,
hsa-mir-544a, hsa-mir-3151, hsa-mir-601, hsa-mir-1301, hsa-mir-222, hsa-mir-30c-1, hsa-mir-132, hsa-mir-181b-2, hsa-mir-196b, hsa-mir-504, hsa-mir-520g, hsa-mir-1234, hsa-mir-30d, hsa-mir-150, hsa-mir-128-1, hsa-mir-184, hsa-mir-1302-1, hsa-mir-422a, hsa-mir-376c, hsa-mir-100, hsa-mir-1260a, hsa-mir-34a, hsa-mir-99b, hsa-mir-941-3, hsa-mir-301a,
hsa-mir-378a, hsa-mir-630, hsa-mir-564, hsa-mir-374b, hsa-mir-1285-2, hsa-mir-495, hsa-mir-874, hsa-mir-3940, hsa-mir-320e, hsa-mir-584, hsa-mir-17, hsa-mir-152, hsa-let-7a-1, hsa-mir-130a, hsa-mir-619, hsa-mir-501, hsa-mir-125b-1, hsa-mir-671, hsa-mir-370, hsa-mir-378b, hsa-mir-449c, hsa-mir-1266, hsa-mir-25, hsa-mir-454, hsa-mir-326,
hsa-mir-410, hsa-mir-196a-1, hsa-mir-600, hsa-mir-718, hsa-mir-141, hsa-mir-542, hsa-mir-515-2, hsa-mir-340, hsa-mir-448, hsa-mir-33a, hsa-mir-1287, hsa-mir-129-1, hsa-mir-7-3, hsa-mir-335, hsa-mir-106a, hsa-mir-548b, hsa-mir-323b, hsa-mir-199b, hsa-mir-218-2, hsa-mir-143, hsa-mir-574, hsa-mir-96, hsa-mir-513c, hsa-mir-183, hsa-mir-646,
hsa-mir-520b, hsa-mir-26a-1, hsa-mir-194-1, hsa-mir-377, hsa-mir-323a, hsa-mir-10a, hsa-mir-3130-2, hsa-mir-603, hsa-mir-345, hsa-mir-125a, hsa-mir-188, hsa-mir-2110, hsa-mir-509-1, hsa-mir-451b, hsa-mir-128-2, hsa-mir-922, hsa-mir-520a, hsa-mir-145, hsa-mir-1299, hsa-mir-513a-1, hsa-mir-1302-6, hsa-mir-1285-1, hsa-mir-330, hsa-mir-614, hsa-mir-300,
hsa-mir-1302-8, hsa-let-7c, hsa-mir-1224, hsa-mir-138-1, hsa-mir-299, hsa-mir-449a, hsa-mir-99a, hsa-mir-767, hsa-mir-129-2, hsa-mir-19b-2, hsa-mir-648, hsa-mir-525, hsa-let-7a-3, hsa-mir-1972-1, hsa-mir-1179, hsa-let-7a-2, hsa-mir-98, hsa-mir-664a, hsa-mir-571, hsa-mir-548a-1, hsa-mir-15a, hsa-mir-122, hsa-mir-144, hsa-mir-28, hsa-mir-518c,
hsa-mir-650, hsa-mir-155, hsa-mir-1305, hsa-mir-378g, hsa-mir-124-1, hsa-mir-499b, hsa-mir-632, hsa-mir-1303, hsa-mir-592, hsa-mir-423, hsa-mir-193b, hsa-mir-378d-2, hsa-mir-216b, hsa-mir-107, hsa-mir-1471, hsa-mir-204, hsa-mir-205, hsa-mir-548c, hsa-mir-382, hsa-mir-3179-1, hsa-mir-302c, hsa-mir-320a, hsa-mir-1256, hsa-mir-93, hsa-mir-711,
hsa-mir-92b, hsa-mir-379, hsa-mir-615, hsa-mir-105-1, hsa-mir-514a-2, hsa-mir-32, hsa-mir-519c, hsa-mir-324, hsa-mir-134, hsa-mir-520f, hsa-mir-103a-1, hsa-mir-1233-1, hsa-mir-181a-1, hsa-mir-4306, hsa-mir-572, hsa-mir-3148, hsa-mir-199a-1, hsa-mir-212, hsa-mir-519a-2, hsa-mir-1302-3, hsa-mir-346, hsa-mir-26a-2, hsa-mir-320c-2, hsa-mir-561, hsa-mir-202,
hsa-mir-621, hsa-mir-7-1, hsa-mir-548a-3, hsa-mir-127, hsa-mir-510, hsa-mir-660, hsa-mir-365a, hsa-mir-548a-2, hsa-mir-320d-1, hsa-mir-617, hsa-mir-1271, hsa-mir-1249, hsa-mir-151a, hsa-mir-367, hsa-mir-1273c, hsa-mir-9-3, hsa-mir-2861, hsa-let-7f-2, hsa-mir-151b, hsa-mir-320b-2, hsa-mir-627, hsa-mir-103b-1, hsa-mir-223, hsa-mir-374a, hsa-mir-1207,
hsa-mir-545, hsa-mir-1915, hsa-mir-942, hsa-mir-187, hsa-mir-616, hsa-mir-378d-1, hsa-mir-497, hsa-mir-301b, hsa-mir-526a-1, hsa-mir-766, hsa-mir-19a, hsa-mir-640, hsa-mir-941-4, hsa-mir-181a-2, hsa-mir-532, hsa-mir-583, hsa-mir-599, hsa-mir-598, hsa-mir-1228, hsa-mir-186, hsa-mir-26b, hsa-mir-208a, hsa-mir-27b, hsa-mir-9-1, hsa-mir-338,
hsa-mir-1290, hsa-mir-513a-2, hsa-mir-512-1, hsa-mir-539, hsa-mir-450b, hsa-mir-500a, hsa-mir-92a-2, hsa-mir-514a-3, hsa-mir-944, hsa-mir-769, hsa-mir-1827, hsa-let-7e, hsa-mir-518e, hsa-mir-10b, hsa-mir-661, hsa-mir-126, hsa-mir-30a, hsa-mir-557, hsa-let-7d, hsa-mir-625, hsa-mir-933, hsa-mir-550b-1, hsa-mir-633, hsa-mir-520h, hsa-mir-302f,
hsa-mir-550a-1, hsa-mir-569, hsa-mir-1-2, hsa-mir-485, hsa-mir-657, hsa-mir-153-2, hsa-mir-185, hsa-mir-217, hsa-mir-362, hsa-mir-106b, hsa-mir-483, hsa-mir-339, hsa-mir-550a-3, hsa-mir-591, hsa-mir-18a, hsa-mir-200b, hsa-mir-503, hsa-mir-516b-2, hsa-mir-491, hsa-mir-935, hsa-mir-378h, hsa-mir-363, hsa-mir-551a, hsa-mir-135b, hsa-let-7i,
hsa-mir-320c-1
